# autosomal recessive nonsyndromic deafness 84B

Organism: Xenopus tropicalis
Source: Alliance of Genome Resources disease annotations
Evidence codes: IEA electronic annotation

An autosomal recessive nonsyndromic deafness that has material basis in mutation in the OTOGL gene on chromosome 12q21.

Associated genes (1):
- otogl (otogelin like): implicated via orthology, IEA based on OTOGL (Hsa)

Identifier: DOID:0110530
Synonyms: autosomal recessive deafness 84B; AUTOSOMAL RECESSIVE NONSYNDROMIC HEARING LOSS 84B; DFNB84B; OTOGL-related condition; OTOGL-RELATED DISORDERS
Parent terms: is a autosomal recessive nonsyndromic deafness
